# ZNF221 (zinc finger protein 221)

Organism: Homo sapiens
Source: ChEA3 tissue library, cervix
Content: genes co-expressed with the factor in samples of this tissue

Co-expressed genes (300):
CDNF, TAF9BP1, HTATSF1P2, XPA, PTMAP1, OR4A14P, TRIM71, AC007899.3, DDX11L9, RP11-570G20.1, RP11-841C19.1, LRRC39, KCNAB1, ZDHHC22, RP11-665C16.1, AL353662.1, RP11-397P13.7, RP11-331F4.4, HMGB1P41, AC104843.3, CNOT6LP1, FO538757.2, ZNF441, RPS3AP24, NOC2LP2,
RPL12P29, OR2C1, RP11-1060J15.5, RP11-63E16.1, SULT6B1, RPL12P27, RP11-371E8.4, FTOP1, CTA-440B3.1, UQCRFS1P2, AC005019.2, PCMTD1P2, RP11-348M3.2, RPL10AP5, NIFKP2, RPS6P2, FTLP5, RP11-94D20.1, CTD-3066C23.1, RPS26P3, CLEC4F, RPL23AP22, RPS15AP17, RPL23AP63, RP11-5P22.1,
ARF4P1, FABP5P11, ZNF209P, HMGB1P9, UPK3A, RP11-1036F1.1, H3P12, MYL6P5, RP11-213G2.5, RPS11P7, RPL12P26, ACTR3P2, TMEM210, RPL32P31, RP11-110J1.2, LOXHD1, CAP1P2, EIF2S2P2, RPL15P20, ZNF45, SLC25A5P5, ZNF807P, RP3-375P9.2, EEF1B2P1, CTD-2192J16.20,
PLA2G5, RP11-129B9.1, RP11-353H3.1, RPS7P3, UQCRBP1, SEZ6, ANP32AP1, NPM1P30, HSPA8P9, UBE2QL1, HYAL4, ZFY, OR5AM1P, RP11-47I22.4, RPL7P25, DPP10, AC109486.1, RP11-458I7.1, RP11-6C10.1, SLC6A4, LHX4, RP11-365H23.1, EN2, AL596220.1, RPL6P12,
CENPS-CORT, ACSBG2, SLC5A12, VRTN, RNF214, RP11-440E5.1, TRDMT1, RPSAP21, RP11-597M17.2, KIF13A, RPS4XP14, RP3-340H11.2, WAC, AC073333.1, ATG4A, RP11-849F2.10, TFF2, BAZ1B, RP13-926M18.1, PSMB3P2, RPL11P5, ZNF510, ZNF691, RPL39P26, OSR1,
SNX24, AC006539.2, TM4SF5, SLC9B1, GCNT1P3, RP3-389A20.5, RP11-359B20.1, RP11-159H3.1, LARP1B, RP11-3K24.3, RPL26P9, TGS1, RPL12P19, RPL6P30, RP3-334F4.2, SEC14L3, ATXN7L1, ITGB7, RP11-627K11.3, ZBTB24, RP5-1068B5.1, SFR1P1, PGGT1B, RP11-129O7.2, CTD-2132N18.3,
CTC-470E21.1, CBLL1, KLHL20, RP11-334L9.1, RP11-749H20.3, ARHGAP6, RP11-417J1.3, HMGXB4, ZCCHC2, RPL36AP48, PIGCP1, ADPRM, RP11-255A11.4, RP11-697N18.1, RP11-157J24.1, RP11-1396O13.2, RPL7P49, ZNF484, FAHD2CP, AL590235.1, SLC5A2, RP11-662B19.1, PTH2R, RPL30P14, HIGD1AP16,
DUSP18, SLC10A7, RCVRN, RPS15AP12, KBTBD3, NPR3, RP11-278C7.1, MTND1P3, RP11-715J22.1, RP11-20I20.1, TNFSF18, ZNF776, POFUT3, BLOC1S5, KIAA0232, ATP1B1P1, HPGDS, RP11-9M16.3, POLH, SSX3, AC002400.1, NCR1, TOMM20, CD207, CTC-559E9.2,
RP11-504G3.4, ZNF112, RP11-356O24.1, TBC1D19, MTM1, RP11-558O12.1, RP11-259F16.3, TCF20, RPRD2, RP11-95P9.1, RP11-393I2.2, RP11-457I16.4, CTD-2017C7.3, ZNF415P1, BBX, RP11-731C17.1, RP11-167P22.4, RP11-268I9.1, CTA-246H3.11, RP11-718B12.5, RP3-466I7.1, KIAA1586, RP11-8L18.2, WNK1, TMEM218,
CCDC77, CTA-85E5.6, MIX23P3, MED1, ARL15, RP3-405J10.5, ZSCAN12, RP11-767N6.2, RPL21P123, NUTM1, ZNF343, IL22RA2, VPS54, MTCO3P2, ZNF616, TADA1, RP11-629O1.3, NUCKS1, RP11-323I15.2, ZNF749, TRMT61B, POTED, CTB-51E13.1, BTF3L4P1, RP11-343H5.4,
SPTSSA, BNIP3P42, MAP2K4P1, NTPCR, CYP7A1, C1orf146, CAMK1D, MINDY4, GID4, MTCO1P1, RP11-692M12.5, BOD1L1, RP11-325E14.5, ACOT4, CHCHD4P3, RP11-296O14.1, ETFRF1, HSPA8P14, RP11-556O9.3, TPO, NBPF2P, RPL12P44, OR7A17, TENT4B, NFIB,
MFSD1P1, CHMP4BP1, RP11-382D8.3, TNPO3, RP11-241F15.3, ARHGAP35, PTMAP3, CTD-2410N18.1, RPS3P2, AIG1P1, RP11-553D4.2, RP3-406A7.5, RIMKLBP2, HDAC1P2, RP1-128O3.6, RGN, RIMS1, RP11-248E9.4, CTC-493P15.2, LAMTOR5P1, PAICSP1, KRT26, GALK2, LIN54, PARS2
